Organism: Dictyostelium discoideum
Source: Gene Ontology annotations
Aspect: molecular function
Evidence codes: IBA biological aspect of ancestor; IEA electronic annotation; IGI genetic interaction; IMP mutant phenotype; ISS sequence or structural similarity

Genes annotated directly (3):
- noxA (flavocytochrome b large subunit): enables, IGI with noxB PMID:15950752; IBA; IEA
- noxB (flavocytochrome b large subunit): enables, IGI with mhkA PMID:15950752; IMP PMID:15950752; IBA
- noxC (flavocytochrome b large subunit): enables, IBA; ISS PMID:15950752

GO term: superoxide-generating NAD(P)H oxidase activity
Catalysis of the reaction: NAD(P)H + O2 = NAD(P)H + O2-.
Identifier: GO:0016175
Parent terms: is a oxidoreductase activity, acting on NAD(P)H, oxygen as acceptor
